# abnormal glutamic acid level

Organism: Mus musculus
Source: Mouse Genome Informatics, Mammalian Phenotype annotations of single-gene genotypes

anomaly in the amount of glutamic acid (2-aminopentanedioic acid), a non-essential alpha-amino used in the biosynthesis of proteins; its anion form, glutamate, is the major excitatory neurotransmitter in the mammalian central nervous system and also serves as the metabolic precursor of gamma-aminobutyric acid (GABA), an inhibitory neurotransmitter

Genes whose perturbation gives this phenotype (1):
- Pianp (PILR alpha associated neural protein): Pianp<em1Bet>/Pianp<em1Bet> PMID:31511635

Further genes annotated to more specific terms (15):
Reep1 Folh1 Prodh Dbt Dclk3 Slc38a3 Got1l1 Dao pogo Cacna1a Dglucy Aspa Atp1a2 Pycr2 Pten

Identifier: MP:0030735
Synonyms: abnormal glutamate level
Parent terms: is a abnormal amino acid level
Child terms with annotated genes: increased glutamic acid level (5); decreased glutamic acid level (11); abnormal circulating glutamic acid level (3)
